Phenotype: abnormal microtubule cytoskeleton morphology during vegetative growth
Species: Schizosaccharomyces pombe
Database: PomBase single-locus phenotype annotations
Description: A physical cellular phenotype observed in the vegetative growth phase of the life cycle in which the size, shape, or structure of the microtubule cytoskeleton is abnormal.
Identifier: FYPO:0001418
Parent terms: is a abnormal cytoskeleton morphology during vegetative growth; is a abnormal microtubule cytoskeleton morphology
Child terms with annotated genes: long microtubules (40); short cytoplasmic microtubules (24); abnormal microtubule cytoskeleton morphology during mitotic interphase (210); abnormal post-anaphase array morphology (3); curved microtubules (31); long curved microtubules (2); short microtubule bundle (3); short misoriented interphase microtubules (2); cytoplasmic microtubules detached from nuclear envelope (1)

Genes whose perturbation gives this phenotype (13):
- fkh2 (DNA-binding forkhead transcription factor Fkh2): fkh2delta (deletion, microscopy) PMID:15302827
- nak1 (PAK-like kinase Nak1): orb3-167 (nucleotide_mutation, Not assayed or wild type, microscopy) PMID:8522609
- mug70 (protein mug70): mug70+ (wild_type, Overexpression, microscopy) PMID:15797925
- ned1 (lipin, phosphatidate phosphatase Ned1): ned1+ (wild_type, Overexpression, microscopy) PMID:12376568
- sts5 (Dis3L2-like 3'-5'-exoribonuclease): orb4- (unknown, Not assayed or wild type, microscopy) PMID:8522609; sts5-7 (unknown, Not assayed or wild type, microscopy) PMID:8886983
- SPOM_SPBP4H10.07 (ubiquitin-protein ligase E3): SPBP4H10.07+ (wild_type, Overexpression, microscopy) PMID:15797925
- tef102 (translation elongation factor EF-1 alpha Ef1a-b): tef102+ (wild_type, Overexpression, microscopy) PMID:10526238
- alp1 (tubulin-specific chaperone cofactor D Alp1): alp1+ (wild_type, Overexpression, cell growth assay) PMID:9450991
- bgs4 (cell wall and secondary septum 1,6 branched 1,3-beta-glucan synthase catalytic subunit Bgs4): orb11- (unknown, Not assayed or wild type, microscopy) PMID:8522609
- orb6 (serine/threonine protein kinase Orb6): orb6-25 (unknown, Not assayed or wild type, microscopy) PMID:8522609
- cka1 (serine/threonine protein kinase Cka1): orb5-19 (unknown, Not assayed or wild type, microscopy) PMID:8187760
- cps3 (zinc finger protein Cps3): cps3+ (wild_type, Overexpression, microscopy) PMID:15797925
- act1 (actin): cps8-188 (amino_acid_mutation, Not assayed or wild type, microscopy) PMID:8774852

Further genes annotated to more specific terms (234):
rpl3702, msd1, cut7, ubi1, csn1, amo1, meu34, efc25, cph1, mto1, alp7, yox1, svf1, mpg2, rgf1, SPOM_SPAC5H10.04, moe1, vps16, cdt2, nat2, aps3, bmt2, isp3, alp31, vps1,
ccr1, cao2, tea1, cid12, atb2, aat1, mrpl1, slt1, pfd2, red1, swd1, SPOM_SPBC685.03, SPOM_SPBC1604.12, arf6, klp5, sbh1, tom7, ecm31, csr101, med18, mcl1, thi201, mss116, kgd1, dam1,
sce3, rpn10, rpl3001, rxt2, coq5, ebs1, med20, trp1322, cbp1, rep2, wis1, alp6, rad50, snz1, mms1, rad55, pof3, ltc1, pfd1, fft2, alp16, sro7, SPOM_SPAC1687.08, tbc1, etf1,
msy1, pxr1, mto2, upf3, rqt2, rdh54, SPOM_SPBC543.02C, ssa1, sal3, mis6, klp8, alp14, pmt1, qcr6, sco1, pfd5, tea2, klp6, apl5, mak1, apl4, paa1, slx9, vps32, alp4,
ash2, utp502, did4, naa30, elp2, exo2, tup11, mas5, cuf1, rrf1, spf1, gfh1, ulp2, tup12, cox19, oxa102, SPOM_SPBC16E9.15, tlg2, pex5, kti12, tdh1, tea4, pkl1, emr1, ifh1,
emc6, vps25, vps52, ctp1, dph3, cop1, vps36, ccq1, ria1, ypa1, tho7, nif1, gbs1, trs8502, vps66, hem14, git3, ser2, gma12, erd1, dep1, fit1, met14, par1, spo7,
pep3, kap113, cyb502, rps1002, elp6, rgp1, cys11, csx1, wbp4, ryh1, rad51, rsp1, rrp2, oxs1, dis2, cph2, rst2, SPOM_SPAPB1A10.08, elp4, paf1, clr5, nab3, cdc10, mre11, rpl801,
pmo25, alp11, bag101, sol1, puf4, ppk13, pka1, mpn1, ltv1, SPOM_SPAC27E2.03C, ada2, gcn5, lon1, rho1, pfd3, nts1, gtb1, erg4, set1, mmb1, mal3, mcp1, sin1, pab1, alp41,
osr2, csn2, erp2, aah3, zfs1, tip1, SPOM_SPAC227.17C, liz1, png1, ago1, SPOM_SPAC15E1.02C, mok11, wat1, SPOM_SPAC343.20, SPOM_SPBC1861.05, ale1, mis12, nup45, trm2, SPOM_SPBC17A3.05C, nas6, gas5, rsc4, SPOM_SPBC16E9.02C, mob2,
elp3, SPOM_SPBC16G5.07C, nod1, tsf1, mor2, hem25, arp42, mrp1, tel1
